Organism: Homo sapiens
Source: Enrichr library Tabula Sapiens
Set type: marker genes of a cell type
Resource: https://tabula-sapiens-portal.ds.czbiohub.org/

Genes (99):
- ACTG1 (actin gamma 1)
- ATP5F1E (ATP synthase F1 subunit epsilon)
- B2M (beta-2-microglobulin)
- CD74 (CD74 molecule)
- CPVL (carboxypeptidase vitellogenic like)
- CST3 (cystatin C)
- CYBA (cytochrome b-245 alpha chain)
- EEF1A1 (eukaryotic translation elongation factor 1 alpha 1)
- EEF1B2 (eukaryotic translation elongation factor 1 beta 2)
- FAU (FAU ubiquitin like and ribosomal protein S30 fusion)
- FTH1 (ferritin heavy chain 1)
- FTL (ferritin light chain)
- GAPDH (glyceraldehyde-3-phosphate dehydrogenase)
- H3-3B (H3.3 histone B)
- HLA-A (major histocompatibility complex, class I, A)
- HLA-B (major histocompatibility complex, class I, B)
- HLA-C (major histocompatibility complex, class I, C)
- HLA-DPA1 (major histocompatibility complex, class II, DP alpha 1)
- HLA-DRA (major histocompatibility complex, class II, DR alpha)
- HLA-DRB1 (major histocompatibility complex, class II, DR beta 1)
- LYZ (lysozyme)
- MT-ATP6 (mitochondrially encoded ATP synthase 6)
- MT-CO1 (mitochondrially encoded cytochrome c oxidase I)
- MT-CO2 (mitochondrially encoded cytochrome c oxidase II)
- MT-CO3 (mitochondrially encoded cytochrome c oxidase III)
- MT-CYB (mitochondrially encoded cytochrome b)
- MT-ND1 (mitochondrially encoded NADH dehydrogenase 1)
- MT-ND3 (mitochondrially encoded NADH dehydrogenase 3)
- MT-ND4 (mitochondrially encoded NADH dehydrogenase 4)
- PFN1 (profilin 1)
- PTMA (prothymosin alpha)
- RACK1 (receptor for activated C kinase 1)
- RPL10A (ribosomal protein L10a)
- RPL11 (ribosomal protein L11)
- RPL12 (ribosomal protein L12)
- RPL13A (ribosomal protein L13a)
- RPL14 (ribosomal protein L14)
- RPL15 (ribosomal protein L15)
- RPL18 (ribosomal protein L18)
- RPL18A (ribosomal protein L18a)
- RPL19 (ribosomal protein L19)
- RPL21 (ribosomal protein L21)
- RPL23A (ribosomal protein L23a)
- RPL26 (ribosomal protein L26)
- RPL27A (ribosomal protein L27a)
- RPL28 (ribosomal protein L28)
- RPL29 (ribosomal protein L29)
- RPL3 (ribosomal protein L3)
- RPL30 (ribosomal protein L30)
- RPL32 (ribosomal protein L32)
- RPL34 (ribosomal protein L34)
- RPL35 (ribosomal protein L35)
- RPL35A (ribosomal protein L35a)
- RPL36 (ribosomal protein L36)
- RPL37 (ribosomal protein L37)
- RPL37A (ribosomal protein L37a)
- RPL39 (ribosomal protein L39)
- RPL41 (ribosomal protein L41)
- RPL5 (ribosomal protein L5)
- RPL6 (ribosomal protein L6)
- RPL7A (ribosomal protein L7a)
- RPL8 (ribosomal protein L8)
- RPL9 (ribosomal protein L9)
- RPLP0 (ribosomal protein lateral stalk subunit P0)
- RPLP1 (ribosomal protein lateral stalk subunit P1)
- RPLP2 (ribosomal protein lateral stalk subunit P2)
- RPS11 (ribosomal protein S11)
- RPS13 (ribosomal protein S13)
- RPS14 (ribosomal protein S14)
- RPS15 (ribosomal protein S15)
- RPS15A (ribosomal protein S15a)
- RPS16 (ribosomal protein S16)
- RPS18 (ribosomal protein S18)
- RPS19 (ribosomal protein S19)
- RPS2 (ribosomal protein S2)
- RPS20 (ribosomal protein S20)
- RPS21 (ribosomal protein S21)
- RPS23 (ribosomal protein S23)
- RPS24 (ribosomal protein S24)
- RPS25 (ribosomal protein S25)
- RPS27 (ribosomal protein S27)
- RPS27A (ribosomal protein S27a)
- RPS28 (ribosomal protein S28)
- RPS29 (ribosomal protein S29)
- RPS3 (ribosomal protein S3)
- RPS3A (ribosomal protein S3A)
- RPS4X (ribosomal protein S4 X-linked)
- RPS5 (ribosomal protein S5)
- RPS6 (ribosomal protein S6)
- RPS7 (ribosomal protein S7)
- RPS8 (ribosomal protein S8)
- RPS9 (ribosomal protein S9)
- RPSA (ribosomal protein SA)
- SNX3 (sorting nexin 3)
- TMSB10 (thymosin beta 10)
- TMSB4X (thymosin beta 4 X-linked)
- TPT1 (tumor protein, translationally-controlled 1)
- UBA52 (ubiquitin A-52 residue ribosomal protein fusion product 1)
- VIM (vimentin)

Gene set: Thymus-myeloid Dendritic Cell
